Organism: Rattus norvegicus
Source: Rat Genome Database disease ontology annotations
Evidence codes: ISO sequence orthology

Genes annotated directly (1):
- Padi3 (peptidyl arginine deiminase 3): ISO from OMIM; ISO from ClinVar PMID:25741868

Disease: Uncombable Hair Syndrome 1
Characterized by silvery, blond, or straw-colored scalp hair that is dry, frizzy, and wiry, has a characteristic sheen, stands away from the scalp in multiple directions, and is impossible to comb. caused by homozygous or compound heterozygous mutation in the PADI3 gene on chromosome 1p36.
Identifier: DOID:9000619
Synonyms: UHS1
Parent terms: is a Uncombable Hair Syndrome
